positive thymic T cell selection
Gallus gallus, Gene Ontology annotations

The process of sparing immature T cells in the thymus which react with self-MHC protein complexes with low affinity levels from apoptotic death.

Identifier: GO:0045059
Synonyms: positive thymic T lymphocyte selection; positive thymic T-cell selection; positive thymic T-lymphocyte selection
Parent terms: is a positive T cell selection; is a thymic T cell selection
Aspect: biological process
Evidence codes: IBA biological aspect of ancestor; IEA electronic annotation

Genes annotated directly (3):
- CD3D (CD3 delta subunit of T-cell receptor complex): involved in, IBA
- CD3E (CD3 epsilon subunit of T-cell receptor complex): involved in, IBA
- SHH (sonic hedgehog): involved in, IEA
